# PMC6685071 F2

Organism: Homo sapiens
Source: Enrichr library PFOCR Pathways 2023
Set type: genes read from a pathway figure of a published paper
Resource: https://pfocr.wikipathways.org/

Genes (12):
APC, BATF3, CCL4, CCL5, CD47, CXCL1, CXCL10, CXCL2, IL33, MYC, PTEN, TP53

Study: PMC6685071
